# Nt5e

Organism: Mus musculus
Source: miEAA, NPInter mature

microRNAs (2):
- mmu-miR-532-3p
- mmu-miR-370-3p
